Decreased Common Myeloid Progenitor Cell Number MP:0008813
Mus musculus, Enrichr library MGI Mammalian Phenotype Level 4 2024

Set type: genes associated with a phenotype
Resource: http://www.informatics.jax.org/

Genes (34):
Ank1, Arid3a, Brca2, Ccr2, Crbn, Crebbp, Cxcl12, Ddrgk1, Dhfr, Dkc1, Ercc1, Fancc, Gata2, Ifnb1, Ifng, Il6st, Kat6a, Kmt2a, Kmt2e, Lif, Meis1, Mpl, Msi2, Myb, Myc,
Pclaf, Pdia6, Rapgef2, Rassf2, Rps27l, Slc20a1, Sod1, Tle4, Trp53
